# Kandutsch-Russell Pathway (Cholesterol Biosynthesis)

Organism: Homo sapiens
Source: SMPDB, Enrichment Map gene sets

Genes (9):
MSMO1, DHCR24, CYP51A1, DHCR7, EBP, SC5D, NSDHL, LBR, HSD17B7

Identifier: SMP0121060
